Deguelin
Homo sapiens, DSigDB

Evidence: PubChem bioassay activity

Targets (7):
- MITF (melanocyte inducing transcription factor)
- TSHR (thyroid stimulating hormone receptor): Potency 19.9526 uM
- CYP1A2 (cytochrome P450 family 1 subfamily A member 2)
- CYP2D6 (cytochrome P450 family 2 subfamily D member 6 (gene/pseudogene)): Potency 0.0631 uM
- CYP2C19 (cytochrome P450 family 2 subfamily C member 19): Potency 5.0119 uM
- CYP3A4 (cytochrome P450 family 3 subfamily A member 4): Potency 15.8489 uM
- TDP1 (tyrosyl-DNA phosphodiesterase 1): Potency 0.1059 uM; Potency 0.1496 uM
